Organism: Macaca mulatta
Source: Gene Ontology annotations
Aspect: molecular function
Evidence codes: IEA electronic annotation

Genes annotated directly (1):
- ADI1: enables, IEA

GO term: acireductone dioxygenase (Ni2+-requiring) activity
Catalysis of the reaction: 1,2-dihydroxy-5-(methylthio)pent-1-en-3-one + O2 = 3-(methylthio)propanoate + CO + formate.
Identifier: GO:0010308
Parent terms: is a oxidoreductase activity, acting on single donors with incorporation of molecular oxygen, incorporation of two atoms of oxygen
